Organism: Homo sapiens
Source: Harmonizome dataset GeneSigDB Published Gene Signatures
Set type: PubMedID
Association: gene-PubMedID associations by PubMedID of publication reporting gene signature
Measurement: association by data aggregation

Genes (1143):
AAAS, AACS, ABCA3, ABCB7, ABCC1, ABCD1, ABHD10, ABHD15, ABHD2, ABHD3, ACAP1, ACBD5, ACBD6, ACOX3, ACSS2, ACTG1, ACVR1, ADA, ADA2, ADAM28, ADAM8, ADAM9, ADAMTS1, ADCY9, ADD3,
ADGRA2, ADGRA3, ADO, ADRM1, ADSS1, AFG2B, AGA, AIP, AK2, AK3, AKR7A2, AKR7A3, ALCAM, ALDH4A1, ALOX5, ALPK3, AMOTL1, ANKRD10, ANKRD13D, ANP32A, ANP32B, ANTXR2, ANXA7, AP1G2, AP4S1,
APBA2, APOBEC3C, APOO, APRT, ARAP2, AREG, ARHGAP1, ARHGAP18, ARID1B, ARID2, ARL6IP6, ARL8B, ARMC8, ARPC2, ARPIN-AP3S2, ARPP19, ARRDC3, ARSB, ARTN, ASB13, ASMTL, ATE1, ATF3, ATG16L1, ATP11B,
ATP1B1, ATP2A2, ATP5MG, ATP5MJ, ATP6V0E2, ATP6V1H, ATP8A1, ATP8B3, ATPAF2, ATXN7L3B, AUH, B3GNT2, B4GALT6, BATF, BCAP29, BCOR, BEND5, BEX5, BICD1, BICRAL, BIK, BLMH, BLOC1S6, BMP2K, BNIP3L,
BRD9, BRWD1, C11orf68, C12orf76, C15orf40, C18orf32, C22orf39, C2CD2L, C5AR1, C9orf72, CALHM6, CAMK1D, CAMK2D, CAMLG, CAMSAP2, CAMTA1, CAPRIN1, CARHSP1, CASK, CASP1, CASP2, CASP4, CASP6, CASZ1, CBLL1,
CBX4, CCDC28B, CCDC57, CCDC88A, CCND2, CCNG2, CCNH, CCNI, CCNL2, CCNY, CCT8, CD244, CD276, CD2AP, CD300A, CD302, CD4, CD44, CD47, CD55, CD58, CD59, CD69, CD81, CD84,
CD86, CD93, CD99, CD99P1, CDC42EP3, CDCA7, CDK16, CDKN1C, CDKN2C, CDR2, CDS2, CEBPA, CENPB, CEP15, CEP170B, CEP57, CEP68, CEP78, CERS5, CES2, CES4A, CGAS, CGGBP1, CHD1L, CHD2,
CHD3, CHD7, CHML, CHMP2B, CHPT1, CHRNA7, CIDEB, CITED4, CKLF, CKLF-CMTM1, CLCC1, CLCN3, CLCN7, CLDND1, CLEC12A, CLEC4A, CLIP1, CLPTM1, CLTCL1, CLUH, CMBL, CMC4, CMTM6, CNIH4, CNOT9,
CNTLN, COMMD10, COPS3, COQ2, CORO1C, COX15, COX20, COX6C, COX7A2L, CPEB2, CPNE2, CPNE3, CPVL, CREBBP, CREBRF, CREG1, CRISPLD2, CRLF3, CRTAM, CRTAP, CSF2RA, CSF3R, CSGALNACT2, CSRP1, CTBP2,
CTBS, CTCF, CTSB, CTSC, CTSO, CTSS, CTSW, CUL1, CUX1, CXCL16, CXXC5, CYB5R2, CYBRD1, CYP1B1, CYTOR, DAPK1, DAPP1, DBP, DCHS1, DCTD, DDHD2, DDX50, DEF6, DELE1, DENND10,
DENND11, DENND5A, DENND6B, DEPTOR, DERA, DFFA, DGAT1, DGKD, DHCR24, DHPS, DHRS7, DHX40, DIS3L, DNAH1, DNAJC4, DNASE2, DNMBP, DOCK2, DOCK5, DPEP2, DPH1, DPY19L4, DSE, DUSP1, DUSP10,
DUSP14, DUSP22, DUSP7, DVL2, DYM, DYNC1LI1, DYNC2H1, DYRK4, EBP, ECHS1, ECPAS, EDEM1, EEF1A1, EEIG2, EFEMP2, EFNA4, EGLN2, EID2, EIF2A, EIF2D, EIF2S3, EIF3A, EIF3B, EIF3F, EIF3H,
EIF3L, EIF4B, EIF5A2, ELMO1, ELMOD3, ELOB, EMB, EME2, EMID1, EMILIN2, ENAH, ENTPD1, ENY2, EPB41L4A-AS1, EPC2, EPS15, EPS8L1, ERBIN, ERCC2, ERG, ERGIC1, ERICH1, ERLIN1, ERO1A, ESD,
ETHE1, EVL, F11R, FAABTP, FAM131A, FAM20C, FAM3B, FAM50A, FAM78A, FAM89B, FAR1, FAS, FASN, FAT1, FBXL20, FBXO11, FBXO21, FBXO34, FBXO4, FBXO45, FBXW5, FCN1, FCSK, FDX1, FKRP,
FLNA, FLOT1, FOXJ2, FOXO3, FPR1, FRAT2, FSCN1, FUCA1, FUS, FUT4, FXYD5, FYTTD1, GAB2, GABARAPL1, GADD45A, GALNT7, GAPDHS, GAS5, GASK1B, GATA2, GBE1, GBGT1, GCAT, GCNT1, GCNT2,
GDPD3, GFI1, GGA2, GGT1, GGTLC1, GIMAP2, GIPC1, GIT2, GKAP1, GLB1L2, GLIPR1, GLTP, GMDS, GMPR2, GNA13, GNA15, GNAQ, GNAS, GNG2, GNPTAB, GOLGA8G, GOLGA8IP, GPAT3, GPR146, GPR153,
GPR25, GPR84, GPT2, GPX4, GRIN2D, GRK2, GSTM3, GSTP1, GTF3C5, GUCY1A1, GYG2, H1-10, H1-2, H2AC11, H2AC19, H2AC25, H2BC21, H3-3B, HACD1, HACD2, HAUS4, HAVCR2, HCAR3, HDHD3, HEBP1,
HERPUD1, HERPUD2, HGSNAT, HIGD2A, HINT1, HK2, HLA-DMB, HMGB2, HMGB3P1, HNRNPH2, HOTAIRM1, HOXA10, HOXA11, HOXA11-AS, HOXB3, HOXB5, HOXB6, HPRT1, HSD11B1, HSH2D, HSPA13, HTATIP2, IAH1, ICAM2, ICAM3,
IDS, IFI27L2, IFRD1, IFT122, IGBP1, IGLL1, IGSF6, IGSF8, IKBIP, IKZF1, IKZF4, IL17RA, IL1R1, IL20RB, IL27RA, IL6ST, IMPA2, INF2, IP6K2, IPO13, IPO5, IQGAP2, IRAG2, IRAK1, IRF8,
IRS2, IRX3, ISYNA1, ITFG2, ITGA6, ITGB3BP, ITM2B, ITPR2, ITSN1, JADE1, JAK1, JAZF1, JDP2, JRK, KAT6B, KAT8, KCNK5, KCNK6, KCNN4, KCTD1, KCTD20, KDELR1, KDM4A, KDM7A, KDSR,
KHDRBS1, KIAA0040, KIAA0513, KIAA2013, KIF13A, KIF21B, KIF3B, KIF9, KLF6, KLK1, KMT2A, KMT5A, KRT10-AS1, KTN1, LAMP5, LAMTOR5, LAPTM4A, LARP1, LATS2, LBR, LCP2, LDLRAD4, LGALS12, LGALS2, LIMK1,
LIMS4, LINC00173, LITAF, LMBRD1, LMO2, LONP2, LPGAT1, LPIN1, LPIN2, LPXN, LRBA, LRFN4, LRP10, LRP3, LRRC20, LRRC70, LRRK1, LSM1, LSP1, LXN, LY6G5C, LY75, LY96, LYNX1, LYSMD2,
LYST, MALT1, MAN1A2, MAN2A2, MAP1LC3A, MAP2K1, MAP2K6, MAP3K13, MAP3K3, MAP4K2, MAPK3, MAPKAPK5-AS1, MARCHF1, MARCHF6, MARCHF8, MAST4, MATCAP1, MATK, MAZ, MBD4, MBNL1, MBNL2, MBNL3, MBOAT1, MBP,
MCOLN2, MCTP2, MED13L, MED19, MEGF8, METAP2, METRN, METTL21A, MFHAS1, MGLL, MGRN1, MGST1, MICB, MID2, MIDN, MIEF1, MIIP, MIR3187, MIR503, MIR601, MIR671, MLEC, MLF1, MLLT10, MMP14,
MOCOS, MPC2, MPP1, MPST, MPZL1, MRAS, MRPS25, MRPS34, MS4A3, MSANTD3, MSI2, MSRB3, MSTO1, MTA1, MTCL2, MTHFS, MTMR1, MTRF1L, MTRR, MTX3, MUTYH, MXD1, MXD3, MYB, MYEF2,
MYO1C, MYO5A, MYO7A, NAA10, NAA20, NAA60, NAMPT, NAP1L1, NCK1, NCLN, NCOA1, NDFIP1, NDRG3, NDUFB9, NDUFC1, NECAP1, NEDD8-MDP1, NET1, NFE2, NFIL3, NFKB1, NFKBIA, NFKBIZ, NFU1, NGLY1,
NIBAN1, NIN, NIPA1, NIPSNAP2, NKAPP1, NLRP1, NLRP12, NME3, NOA1, NOP53, NOTCH1, NPM1, NR2F6, NRM, NSD1, NSMCE4A, NT5DC1, NUDT5, NUP153, NXPE3, OAZ3, OCIAD1, ODC1, ORC4, ORMDL1,
OSBPL11, OSBPL3, OSBPL5, OSBPL8, OSBPL9, OSER1, P2RX1, P2RX7, P2RY2, P2RY8, P4HA2, P4HB, PACC1, PADI4, PAIP1, PAIP2, PAOX, PARP16, PARP8, PARVG, PAXBP1, PCBP2, PCIF1, PCK2, PCM1,
PDE4B, PDIA5, PDIK1L, PDK1, PECAM1, PELI2, PERP, PEX6, PFKFB3, PGAM4, PGM1, PGP, PHACTR1, PHF10, PHF3, PHLDA3, PICALM, PIGP, PIH1D1, PIK3CD, PIK3R3, PIK3R6, PIP4P1, PIWIL4, PKIG,
PKP4, PLA2G15, PLAUR, PLCB1, PLEKHA2, PLIN3, PLP2, PLPP5, PLPP7, PLS1, PLXDC2, PLXNA1, PLXNB1, PLXNC1, PMF1, PMPCB, PNKD, PNPLA3, PNPLA8, PNRC1, POLB, POLG, POLR3H, POM121, PPIL3,
PPM1A, PPM1E, PPM1G, PPP1R3E, PPP1R9B, PPP3CC, PPP4R1, PPP4R3A, PPP6R1, PRCP, PRDX6, PRELID1, PREX1, PRKAR2A, PRLR, PRNP, PROM1, PRORP, PRPSAP1, PRPSAP2, PSIP1, PSMA1, PTGR3, PTK6, PTMA,
PTP4A1, PTP4A2, PTPN6, PTPRF, PTRH1, PTRHD1, PURB, PVR, PXN, QSOX1, QTGAL, R3HDM4, RAB11FIP5, RAB33A, RAB37, RAB42P1, RAB8A, RABL6, RAD23B, RAD50, RASGRP2, RAVER1, RB1, RBBP8, RBM15,
RBMX, REPS2, RET, RFFL, RGS3, RHOB, RHOBTB3, RHOT2, RIMKLB, RIN3, RIPK2, RIT1, RMDN2, RMND1, RNF125, RNF130, RNF144B, ROGDI, RORB, RPL10L, RPL13, RPL14, RPL15, RPL19, RPL22,
RPL28, RPL3, RPL31, RPL34, RPL37, RPL38, RPL5, RPLP1, RPP21, RPRD2, RPS14, RPS15, RPS15A, RPS24, RPS28, RRBP1, RSAD1, RUFY3, RYBP, RYK, S100Z, SACK1H, SAMD1, SAMHD1, SAMSN1,
SARAF, SARNP, SATB1, SBF2, SBNO1, SCAPER, SCCPDH, SCD, SCD5, SCGB3A1, SCPEP1, SCRN2, SDCBP, SDE2, SDHAP1, SEC14L1, SEC23B, SELENOP, SELL, SEPHS1, SEPTIN6, SERINC5, SERP1, SERPINB1, SERPINB9,
SERPINI2, SETD1B, SF3A1, SFR1, SGMS1, SIK1, SIRPA, SIRT3, SIRT7, SKA2, SKAP2, SLC12A6, SLC20A1, SLC25A29, SLC25A35, SLC25A36, SLC2A3, SLC2A8, SLC2A9, SLC35D2, SLC35F2, SLC35G6, SLC38A12, SLC39A6, SLC3A2,
SLC40A1, SLC44A1, SLC4A11, SLC66A1, SLC75A1, SLC7A7, SLC9D1, SLFN11, SLITRK4, SLK, SMAP1, SMARCA4, SMARCAL1, SMC4, SMIM24, SMS, SMTN, SMYD2, SNCA, SNHG7, SNORA20, SNORA31, SNORA70, SNORD38A, SNURF,
SNX10, SNX15, SOAT1, SOD2, SORL1, SOS2, SOWAHC, SOX13, SPAG7, SPEF2, SPIN4, SPINK2, SPIRE1, SPMIP4, SPNS2, SPTBN1, SQLE, SRBD1, SRD5A1, SREBF2, SRGAP2, SRGN, SRI, SRRT, SRSF9,
SSH1, SSU72, ST3GAL2, STAC, STAG1, STAG2, STAG3L3, STAM, STAT3, STAT5B, STK10, STK11, STK17B, STK24, STK36, STOM, STX10, STX1A, STX3, STX5, STX7, SUMO3, SUN2, SUPT6H, SUSD3,
SVIP, SWAP70, SYF2, SYNCRIP, SYNGR1, SYPL1, SYTL1, TADA1, TAF3, TAF7, TANGO6, TAOK3, TASL, TATDN1, TBC1D10C, TBC1D5, TBC1D7, TBCA, TCAF1, TCEA1, TDG, TENT5C, TFDP1, TFDP2, TFPI,
TGIF1, TGOLN2, THAP12, THSD7A, TIFA, TIMP2, TLE3, TLK1, TLR1, TLR6, TLR8, TM7SF2, TM7SF3, TM9SF3, TMC4, TMC6, TMC8, TMEM105, TMEM143, TMEM14C, TMEM170B, TMEM179B, TMEM220, TMEM259, TMEM268,
TMEM53, TMEM80, TMOD1, TMOD3, TMSB15A, TMX4, TNFRSF11A, TNFRSF1B, TNFSF4, TNFSF8, TNK2, TNRC18, TNS3, TOMM6, TP53, TPGS1, TPK1, TPT1, TRAF3IP2, TRAM1, TRAPPC14, TRGC2, TRHDE, TRIM11, TRIM25,
TRIM34, TRIM8, TRIO, TRIR, TRMU, TRPM2, TSC22D1, TSC22D2, TSC22D4, TSPAN33, TSTD1, TTC28-AS1, TTC32, TTC7A, TTL, TTLL3, TTYH2, TUSC1, TUT4, TXLNA, TYMS, TZMP1, UBAC1, UBE4B, UBL4A,
UBL7, UBN1, UBQLN2, UBR4, UCK1, UIMC1, UNC13B, UNC93B2, USP11, USP28, USP32, USP34, USP4, UXT, VAMP4, VARS1, VAT1, VAV3, VDAC1, VEGFB, VMP1, VNN2, VPS35L, VPS36, VPS37B,
VRK2, WBP11, WDFY3, WDR55, WDR59, WDSUB1, WNK1, WT1, XPA, YPEL3, YWHAB, ZBED3, ZBTB21, ZBTB25, ZBTB26, ZBTB33, ZBTB47, ZBTB7B, ZBTB8A, ZC3H10, ZC3H7B, ZC3HAV1, ZCCHC2, ZCCHC3, ZDHHC2,
ZEB2, ZFAS1, ZFHX3, ZFP36L2, ZFYVE21, ZMIZ2, ZNF22, ZNF264, ZNF277, ZNF362, ZNF496, ZNF500, ZNF521, ZNF532, ZNF580, ZNF609, ZNF639, ZNRF1

Set: 18818702-SuppTable2
Study: PMID:18818702
Link: http://genesigdb.org/genesigdb/signaturedetail.jsp?signatureId=18818702-SuppTable2
